Organism: Homo sapiens
Source: Harmonizome dataset GO Biological Process Annotations 2025
Set type: biological process
Association: gene-biological process associations from curated gene annotations
Measurement: association by literature curation

Genes (38):
TPMT, PRPSAP2, REXO2, OAS2, POLR3H, SERPINA2, PRPS2, UPP1, MTAP, TK2, FPGS, ENPP1, GDA, CRMP1, ANKLE1, SETMAR, PRPSAP1, CTPS1, EXD2, DXO, DUT, NUDT9, ERH, OAS3, DPYSL2,
ATIC, SLC28A2, PPY, POLR1H, NUDT2, PDE12, NUDT15, ATRIP, SLC29A1, NUDT18, BPNT1, NUDT5, TK1

Gene set: nucleobase-containing compound metabolic process
Any cellular metabolic process involving nucleobases, nucleosides, nucleotides and nucleic acids. (Gene Ontology, GO_0006139)
Link: http://amigo.geneontology.org/amigo/term/GO:0006139
